Ochotona ladacensis: curated Gene Ontology annotations
Source: UniProt-GOA
Evidence codes: ISS sequence or structural similarity

mitochondrial inner membrane (cellular component, GO:0005743)
- MT-CYB (Cytochrome b): located in, ISS
